GO term: spermidine biosynthetic process
Species: Candidozyma auris
Database: Gene Ontology annotations
Description: The chemical reactions and pathways resulting in the formation of spermidine, N-(3-aminopropyl)-1,4-diaminobutane.
Identifier: GO:0008295
Synonyms: spermidine anabolism; spermidine biosynthesis; spermidine formation; spermidine synthesis
Parent terms: is a polyamine biosynthetic process; is a spermidine metabolic process
Aspect: biological process
Evidence codes: IEA electronic annotation

Genes annotated directly (1):
- CJI97_000433: acts upstream of or within, IEA
